Transcription factor: pat-9 (C2H2-type domain-containing protein;Zinc finger protein pat-9)
Species: Caenorhabditis elegans
Database: TransmiR v3, literature

Activated microRNAs (1):
- cel-let-7: PMID 18794350
